# face morphogenesis

Organism: Danio rerio
Source: ZFIN single-gene phenotypes, by affected structure or process
Aspect: biological process

The process in which the anatomical structures of the face are generated and organized. The face is the ventral division of the head.

Genes whose perturbation gives this phenotype (1):
- disp1 (dispatched RND transporter family member 1): (process quality) disp1<tm15a/tm15a> ZDB-PUB-091215-20

Identifier: GO:0060325
Parent terms: is a anatomical structure morphogenesis; part of head morphogenesis; part of face development
